Disease: orofaciodigital syndrome II
Species: Danio rerio
Database: Alliance of Genome Resources disease annotations
Description: An orofaciodigital syndrome that is characterized by cleft lip/palate, lobulated tongue with nodules, dental anomalies including tooth agenesis, maxillary hypoplasia, conductive hearing loss, and poly-, syn-, and brachydactyly that has material basis in compound heterozygous mutation in the NEK1 gene on chromosome 4q33.
Identifier: DOID:0060959
Synonyms: Mohr Syndrome; Oral-facial-digital syndrome, type 2; Oral Facial Digital Syndrome, Type II; orofaciodigital syndrome 2
Parent terms: is a autosomal recessive disease; is a orofaciodigital syndrome
Evidence codes: IEA electronic annotation

Associated genes (1):
- nek1 (NIMA-related kinase 1): implicated via orthology, IEA based on NEK1 (Hsa)
